GAD Gene-Disease Associations
Organism: Homo sapiens
Source: Harmonizome
Gene-disease associations curated from genetic association studies

psoriasis, psoriatic arthritis, and sapho syndrome: MDM2, TP53
  disease cluster belonging to disease group immune (Genetic Association Database)
diabetes and obesity: UCP3
  disease cluster belonging to disease group metabolic (Genetic Association Database)
aggressive periodontitis; chronic periodontitis; periodontal attachment loss; periodontal pocket: IL2
  disease cluster belonging to disease group immune (Genetic Association Database)
diabetes, type 2; bipolar disorder: WFS1
  disease cluster belonging to disease group metabolic (Genetic Association Database)
diabetes, type 2; glucose tolerance: CAPN10, NOS3, NPY, PTPN1
  disease cluster belonging to disease group metabolic (Genetic Association Database)
lung cancer; breast cancer; bladder cancer; cervical cancer: PTGS2
  disease cluster belonging to disease group cancer (Genetic Association Database)
blast crisis; blast phase; polycythemia vera; primary myelofibrosis; thrombocythemia, essential; thrombocythemia, hemorrhagic: IDH1, IDH2, JAK2, MPL, TET2
  disease cluster belonging to disease group unknown (Genetic Association Database)
alzheimer's disease; down syndrome: ARSA
  disease cluster belonging to disease group neurological (Genetic Association Database)
bladder neoplasm; breast neoplasms; mammary neoplasms; urinary bladder neoplasms: TP53
  disease cluster belonging to disease group cancer (Genetic Association Database)
severe chronic neutropenia: CSF3R
  disease cluster belonging to disease group immune (Genetic Association Database)
cardiovascular diseases; coronary disease; inflammation; stroke; thrombosis: PROC, PROCR, PROS1
  disease cluster belonging to disease group cardiovascular (Genetic Association Database)
lupus erythematosus; nephropathy in other diseases: ACE, FCGR2A, FCGR3B, HLA-DRB1, NOS3
  disease cluster belonging to disease group immune (Genetic Association Database)
fetal growth retardation; intrauterine growth retardation; pregnancy complications, hematologic; thrombophilia: F2, F5, MTHFR
  disease cluster belonging to disease group unknown (Genetic Association Database)
carcinoma, squamous cell; head and neck neoplasms; precancerous conditions; squamous cell carcinoma: RAD51, XRCC3
  disease cluster belonging to disease group cancer (Genetic Association Database)
splanchnic vein thrombosis: F2, F5, JAK2
  The term splanchnic vein thrombosis encompasses Budd-Chiari syndrome (hepatic vein thrombosis), extrahepatic portal vein obstruction (EHPVO), and mesenteric vein thrombosis; the word splanchnic is used to refer to the visceral organs (of the abdominal cavity). (Human Phenotype Ontology, HP_0030247)
platelet phamacodynamics: HTR2A
  disease cluster belonging to disease group hematological (Genetic Association Database)
longer forms of a repetitive sequence: PLOD1
  disease cluster belonging to disease group other (Genetic Association Database)
body weight; glucose intolerance; insulin resistance; obesity: GIPR
  disease cluster belonging to disease group metabolic (Genetic Association Database)
alcoholism; liver cirrhosis; liver cirrhosis, alcoholic: CYP2E1, GABRG2, GSTM1
  disease cluster belonging to disease group chemdependency (Genetic Association Database)
decreases transcriptional activity and responsiveness to interleukin-6: HP
  disease cluster belonging to disease group other (Genetic Association Database)
chronic ulcerative colitis; colitis; colitis, ulcerative; crohn disease; crohn's disease; ileal diseases; intestinal fistula; recurrence: NOD2
  disease cluster belonging to disease group immune (Genetic Association Database)
carotid artery diseases; diabetes mellitus; hypercholesterolemia: APOE
  disease cluster belonging to disease group cardiovascular (Genetic Association Database)
alzheimer disease; alzheimer's disease; hallucinations: APOE
  disease cluster belonging to disease group neurological (Genetic Association Database)
celiac disease; iga deficiency: IL10
  disease cluster belonging to disease group immune (Genetic Association Database)
diabetes mellitus type ii; diabetes mellitus, type 2; metabolic syndrome x; myocardial ischemia: ENPP1
  disease cluster belonging to disease group metabolic (Genetic Association Database)
cardiomyopathy, dilated; cardiomyopathy, hypertrophic; cardiomyopathy, restrictive; dcm - dilated cardiomyopathy; hypertrophic cardiomyopathy: DES
  disease cluster belonging to disease group cardiovascular (Genetic Association Database)
carcinoma, basal cell; skin basal cell carcinoma: ERCC2, TNF
  disease cluster belonging to disease group cancer (Genetic Association Database)
pancreatic endocrine tumors: TIMP3
common cold; otitis media; picornaviridae infections: IFNG, IL10, IL6, TNF
  disease cluster belonging to disease group infection (Genetic Association Database)
activated protein c resistance; acute disease; disseminated intravascular coagulation; poisoning: F5
  disease cluster belonging to disease group cardiovascular (Genetic Association Database)
